Relations of Homo sapiens ZC2HC1C in MSigDB transcription factor motif sets, through Pathway Commons

ZC2HC1C has its expression controlled by ALX1; JUN; LEF1; MYB; MYC; MYOD1; MYOG; NFE2; NFE2L2; NRF1; TCF3; TRAF4.